# Crimean-Congo hemorrhagic fever

Organism: Rattus norvegicus
Source: Alliance of Genome Resources disease annotations
Evidence codes: IEA electronic annotation

A viral infectious disease that is a hemorrhagic fever, has material basis in Crimean-Congo haemorrhagic fever virus (Orthonairovirus haemorrhagiae), which is transmitted by Hyalomma ticks. The infection has symptom headache, has symptom high fever, has symptom back pain, has symptom joint pain, has symptom stomach pain, has symptom vomiting, has symptom red eyes, has symptom flushed face, has symptom red throat, has symptom petechiae (red spots) on the palate, has symptom jaundice, has symptom nosebleeds, and has symptom blood in the feces and urine.

Associated genes (10):
- Ifna1 (interferon, alpha 1): implicated via orthology, IEA based on IFNA1 (Hsa)
- Ifna12l (interferon alpha 12 like): implicated via orthology, IEA based on IFNA1 (Hsa), IFNA17 (Hsa)
- Ifna4 (interferon, alpha 4): implicated via orthology, IEA based on IFNA1 (Hsa), IFNA17 (Hsa)
- Ifna4l1 (interferon, alpha 4 like 1): implicated via orthology, IEA based on IFNA1 (Hsa), IFNA17 (Hsa)
- Ifna5 (interferon, alpha 5): implicated via orthology, IEA based on IFNA1 (Hsa), IFNA17 (Hsa)
- LOC120103158 (interferon alpha-12-like): implicated via orthology, IEA based on IFNA1 (Hsa), IFNA17 (Hsa)
- LOC120103159 (interferon alpha-12-like): implicated via orthology, IEA based on IFNA1 (Hsa), IFNA17 (Hsa)
- LOC120103160 (interferon alpha-12-like): implicated via orthology, IEA based on IFNA1 (Hsa), IFNA17 (Hsa)
- LOC120103161 (interferon alpha-12-like): implicated via orthology, IEA based on IFNA1 (Hsa), IFNA17 (Hsa)
- LOC120103162 (interferon alpha-1-like): implicated via orthology, IEA based on IFNA1 (Hsa), IFNA17 (Hsa)

Identifier: DOID:12287
Synonyms: CHF Congo virus; Congo virus infection; Congo Virus Infections; Crimean hemorrhagic fever
Parent terms: is a Tick-Borne Diseases; is a Bunyaviridae Infections; is a Viral Hemorrhagic Fevers
